GAB1 Signalosome R-HSA-180292
Homo sapiens, Enrichr library Reactome 2022

Set type: genes taking part in a curated pathway
Resource: https://reactome.org/download-data

Genes (17):
- AREG (amphiregulin)
- BTC (betacellulin)
- CSK (C-terminal Src kinase)
- EGF (epidermal growth factor)
- EGFR (epidermal growth factor receptor)
- EPGN (epithelial mitogen)
- EREG (epiregulin)
- GRB2 (growth factor receptor bound protein 2)
- HBEGF (heparin binding EGF like growth factor)
- PAG1 (phosphoprotein membrane anchor with glycosphingolipid microdomains 1)
- PIGU (phosphatidylinositol glycan anchor biosynthesis class U)
- PIK3CA (phosphatidylinositol-4,5-bisphosphate 3-kinase catalytic subunit alpha)
- PIK3R1 (phosphoinositide-3-kinase regulatory subunit 1)
- PTPN11 (protein tyrosine phosphatase non-receptor type 11)
- PXDN (peroxidasin)
- SRC (SRC proto-oncogene, non-receptor tyrosine kinase)
- TGFA (transforming growth factor alpha)
